Organism: Rattus norvegicus
Source: Reactome, Enrichment Map gene sets
Note: members projected from human orthologs

Genes (17):
B3galnt2, Chst10, Crppa, Dag1, Fkrp, Fktn, Large1, Large2, Mgat5b, Pomgnt1, Pomgnt2, Pomk, Pomt1, Pomt2, Rxylt1, Slc35a1, Slc35a4

Pathway: DAG1 glycosylations
Identifier: R-RNO-8931838.1
